SH3BP2
Homo sapiens, miEAA, miRTarBase mature

microRNAs (43):
hsa-miR-129-5p hsa-miR-1827 hsa-miR-186-3p hsa-miR-197-3p hsa-miR-1972 hsa-miR-203b-3p hsa-miR-29b-2-5p hsa-miR-3179 hsa-miR-3202 hsa-miR-331-3p hsa-miR-3613-3p hsa-miR-4269 hsa-miR-4284 hsa-miR-4640-5p hsa-miR-4645-5p hsa-miR-4649-3p hsa-miR-4668-5p hsa-miR-4673 hsa-miR-4726-5p hsa-miR-4755-3p hsa-miR-513b-5p hsa-miR-548c-3p hsa-miR-5582-5p hsa-miR-5693 hsa-miR-627-3p
hsa-miR-6514-3p hsa-miR-659-3p hsa-miR-665 hsa-miR-6715b-5p hsa-miR-6762-5p hsa-miR-6808-5p hsa-miR-6811-3p hsa-miR-6845-5p hsa-miR-6847-3p hsa-miR-6893-5p hsa-miR-6895-5p hsa-miR-708-3p hsa-miR-7158-3p hsa-miR-7160-5p hsa-miR-7977 hsa-miR-873-5p hsa-miR-939-5p hsa-miR-940
